# PMC7668098-pnas.2011884117.sd16.xlsx-Glu Conc Ch-up GREs Genes-Genename

Organism: Homo sapiens
Source: Enrichr library Rummagene signatures
Set type: gene sets mined from supplementary tables of open-access papers
Resource: https://rummagene.com/

Labelled up (103):
- ABAT (4-aminobutyrate aminotransferase)
- ADGRE2 (adhesion G protein-coupled receptor E2)
- ADGRE5 (adhesion G protein-coupled receptor E5)
- ALDH1B1 (aldehyde dehydrogenase 1 family member B1)
- ARHGAP24 (Rho GTPase activating protein 24)
- B4GALT5 (beta-1,4-galactosyltransferase 5)
- BASP1 (brain abundant membrane attached signal protein 1)
- BRD9 (bromodomain containing 9)
- BRF1 (BRF1 general transcription factor IIIB subunit)
- CACUL1 (CDK2 associated cullin domain 1)
- CAMK1G (calcium/calmodulin dependent protein kinase IG)
- CDH13 (cadherin 13)
- CISD1 (CDGSH iron sulfur domain 1)
- CNDP2 (carnosine dipeptidase 2)
- CNOT8 (CCR4-NOT transcription complex subunit 8)
- COG3 (component of oligomeric golgi complex 3)
- COL14A1 (collagen type XIV alpha 1 chain)
- COTL1 (coactosin like F-actin binding protein 1)
- CYCS (cytochrome c, somatic)
- DCT (dopachrome tautomerase)
- DDAH1 (dimethylarginine dimethylaminohydrolase 1)
- DKK2 (dickkopf Wnt signaling pathway inhibitor 2)
- DRAXIN (dorsal inhibitory axon guidance protein)
- DZIP1L (DAZ interacting zinc finger protein 1 like)
- EIF3C (eukaryotic translation initiation factor 3 subunit C)
- EIF3CL (eukaryotic translation initiation factor 3 subunit C like)
- EIF4A3 (eukaryotic translation initiation factor 4A3)
- EPB41L4A (erythrocyte membrane protein band 4.1 like 4A)
- EPHX1 (epoxide hydrolase 1)
- FAM181B (family with sequence similarity 181 member B)
- FBLN2 (fibulin 2)
- FGFR2 (fibroblast growth factor receptor 2)
- FSTL1 (follistatin like 1)
- GHITM (growth hormone inducible transmembrane protein)
- GLT1D1 (glycosyltransferase 1 domain containing 1)
- GLUL (glutamate-ammonia ligase)
- GOLGA7B (golgin A7 family member B)
- GPC5 (glypican 5)
- GSPT1 (G1 to S phase transition 1)
- H1-10 (H1.10 linker histone)
- HAGH (hydroxyacylglutathione hydrolase)
- IER5 (immediate early response 5)
- ITGA8 (integrin subunit alpha 8)
- LIPG (lipase G, endothelial type)
- LRIG2 (leucine rich repeats and immunoglobulin like domains 2)
- LRRC3 (leucine rich repeat containing 3)
- LRRN1 (leucine rich repeat neuronal 1)
- LYPD6 (LY6/PLAUR domain containing 6)
- MAP4 (microtubule associated protein 4)
- MAPK1 (mitogen-activated protein kinase 1)
- MAPRE3 (microtubule associated protein RP/EB family member 3)
- MKRN2OS (MKRN2 opposite strand)
- MORF4L1 (mortality factor 4 like 1)
- MRPS27 (mitochondrial ribosomal protein S27)
- NAALADL1 (N-acetylated alpha-linked acidic dipeptidase like 1)
- NCDN (neurochondrin)
- NDE1 (nudE neurodevelopment protein 1)
- NDFIP1 (Nedd4 family interacting protein 1)
- NDUFS6 (NADH:ubiquinone oxidoreductase subunit S6)
- NIBAN1 (niban apoptosis regulator 1)
- NOD1 (nucleotide binding oligomerization domain containing 1)
- NOG (noggin)
- NPBWR1 (neuropeptides B and W receptor 1)
- OPRK1 (opioid receptor kappa 1)
- OTULINL (OTU deubiquitinase with linear linkage specificity like)
- PCBP1 (poly(rC) binding protein 1)
- PFKP (phosphofructokinase, platelet)
- PINX1 (PIN2 (TERF1) interacting telomerase inhibitor 1)
- POMC (proopiomelanocortin)
- POMP (proteasome maturation protein)
- PPIF (peptidylprolyl isomerase F)
- PPP3CA (protein phosphatase 3 catalytic subunit alpha)
- PRLHR (prolactin releasing hormone receptor)
- RAB3C (RAB3C, member RAS oncogene family)
- RCAN2 (regulator of calcineurin 2)
- RFK (riboflavin kinase)
- RIBC2 (RIB43A domain with coiled-coils 2)
- RSPO1 (R-spondin 1)
- SARDH (sarcosine dehydrogenase)
- SCNN1G (sodium channel epithelial 1 subunit gamma)
- SERP2 (stress associated endoplasmic reticulum protein family member 2)
- SERPINE1 (serpin family E member 1)
- SH2B2 (SH2B adaptor protein 2)
- SLA (Src like adaptor)
- SORBS3 (sorbin and SH3 domain containing 3)
- SORT1 (sortilin 1)
- SOX2 (SRY-box transcription factor 2)
- SP9 (Sp9 transcription factor)
- SPAG17 (sperm associated antigen 17)
- STXBP6 (syntaxin binding protein 6)
- SYK (spleen associated tyrosine kinase)
- SYT2 (synaptotagmin 2)
- TGM3 (transglutaminase 3)
- THSD4 (thrombospondin type 1 domain containing 4)
- TMEM182 (transmembrane protein 182)
- TUBA1A (tubulin alpha 1a)
- TUNAR (transmembrane neural differentiation associated intracellular calcium regulator)
- UBE2I (ubiquitin conjugating enzyme E2 I)
- UQCR10 (ubiquinol-cytochrome c reductase, complex III subunit X)
- WBP2 (WW domain binding protein 2)
- YARS1 (tyrosyl-tRNA synthetase 1)
- YWHAZ (tyrosine 3-monooxygenase/tryptophan 5-monooxygenase activation protein zeta)
- ZNF365 (zinc finger protein 365)

Study: PMC7668098
